KCNA4 (Homo sapiens): relations recorded in curated interaction databases

KCNA4 interacts with ACTN2 (IntAct/HPRD) [PMID 11389904]; ATF1 (BioGRID) [PMID 33961781]; C3orf33 (BioGRID) [PMID 33961781]; CASK (BioGRID/HPRD) [PMID 16637659, 33961781]; CCDC112 (BioGRID) [PMID 33961781]; CHSY1 (BioGRID) [PMID 33961781]; CSNK1E (BioGRID) [PMID 33961781]; CSNK1G1 (BioGRID) [PMID 33961781]; CSNK1G3 (BioGRID) [PMID 33961781]; CTNNAL1 (BioGRID) [PMID 33961781]; DLG1 (IntAct/BioGRID/HPRD) [PMID 7477295, 8938729, 11997254, 12860415, 24550280, 33961781]; DLG2 (BioGRID/HPRD) [PMID 11997254]; DLG3 (BioGRID/HPRD) [PMID 16637659, 33961781]; DLG4 (IntAct/BioGRID/HPRD) [PMID 7477295, 8601796, 8938729, 9581762, 11723117, 11744724 and 3 more]; DLGAP1 (HPRD) [PMID 9024696]; DMD (BioGRID) [PMID 33961781]; DTNA (BioGRID) [PMID 33961781]; DTNB (BioGRID) [PMID 33961781]; ERBIN (BioGRID) [PMID 11278603, 15123239]; EXTL3 (BioGRID) [PMID 33961781]; FYN (BioGRID) [PMID 11149959]; GALNT12 (BioGRID) [PMID 33961781]; GOLM1 (BioGRID) [PMID 33961781]; INTS6 (BioGRID) [PMID 33961781]; KCNA1 (BioGRID) [PMID 10428084].
KCNA4 interacts with KCNA2 (BioGRID/HPRD) [PMID 10428084, 10428758]; KCNA3 (BioGRID) [PMID 10428084]; KCNA5 (BioGRID) [PMID 11149959]; KCNAB2 (BioGRID) [PMID 23390957, 33961781]; KCNRG (BioGRID) [PMID 19968958]; LNX1 (BioGRID) [PMID 22087225, 22889411]; MPP1 (BioGRID) [PMID 33961781]; MPP7 (BioGRID) [PMID 33961781]; NDUFA4L2 (IntAct/BioGRID/HPRD) [PMID 16169070]; NEU1 (BioGRID) [PMID 10896669]; OBSL1 (BioGRID) [PMID 33961781]; PATJ (HPRD) [PMID 16637659]; PCDHGA3 (BioGRID) [PMID 33961781]; PLD1 (BioGRID) [PMID 33961781]; POLRMT (BioGRID) [PMID 33961781]; POM121 (BioGRID) [PMID 33961781]; POM121C (BioGRID) [PMID 33961781]; RECQL4 (BioGRID) [PMID 33961781]; SALL1 (BioGRID) [PMID 33961781]; SAT1 (IntAct/BioGRID/HPRD) [PMID 16169070, 32296183]; SCRIB (BioGRID) [PMID 33961781]; SIRT1 (BioGRID) [PMID 23390957]; SNTA1 (BioGRID/HPRD) [PMID 15123239, 16637659]; SNTB1 (BioGRID) [PMID 33961781]; SNTB2 (BioGRID) [PMID 33961781].
KCNA4 interacts with SNTG1 (HPRD) [PMID 11352924]; SRC (BioGRID) [PMID 11149959]; UNC5B (BioGRID) [PMID 33961781]; UTRN (BioGRID) [PMID 33961781]; VAPA (BioGRID) [PMID 33961781]; VAPB (BioGRID) [PMID 33961781]; ZFP64 (BioGRID) [PMID 33961781]; ZNF101 (BioGRID) [PMID 33961781]; ZNF282 (BioGRID) [PMID 33961781]; ZNF655 (BioGRID) [PMID 33961781]; ZNF746 (BioGRID) [PMID 33961781]; ZNF8 (BioGRID) [PMID 33961781]; ZNF865 (BioGRID) [PMID 33961781]; ZSCAN21 (BioGRID) [PMID 33961781].